Organism: Mus musculus
Source: miEAA, miRPathDB GO Biological process mature

microRNAs (1):
- mmu-miR-1a-3p

microRNA set: positive regulation of extrinsic apoptotic signaling pathway via death domain receptors
